Organism: Homo sapiens
Source: Probes & Drugs

Targets (9):
- ALDH1A1 (aldehyde dehydrogenase 1 family member A1): biochemical pActivity 4.45
- MAPT (microtubule associated protein tau): biochemical pActivity 4.4
- NPSR1 (neuropeptide S receptor 1): biochemical pActivity 4.9
- RORC (RAR related orphan receptor C): biochemical pActivity 4.8
- KDM4E (lysine demethylase 4E): biochemical pActivity 4.6
- IMPA1 (inositol monophosphatase 1): biochemical pActivity 8.3
- HPGD (15-hydroxyprostaglandin dehydrogenase): biochemical pActivity 4.4
- FFP: biochemical pActivity 5.15
- HIF1A (hypoxia inducible factor 1 subunit alpha): biochemical pActivity 5.2

Compound: PD231345
